# X-linked distal spinal muscular atrophy 3

Organism: Rattus norvegicus
Source: Rat Genome Database disease ontology annotations
Evidence codes: ISO sequence orthology; ISS sequence or structural similarity

A spinal muscular atrophy characterized by slowly progressive atrophy and weakness of distal muscles of hands and feet with absence of cognitive, pyramidal, or sensory impairment that has material basis in homozygous or hemizygous mutation in ATP7A on Xq21.1.

Genes annotated directly (1):
- Atp7a (ATPase copper transporting alpha): ISO from CTD; ISO from OMIM; ISO from ClinVar PMID:10570920; 3 more

Identifier: DOID:0111196
Synonyms: ATP7A-related distal motor neuropathy; DSMAX; HMNX; SMAX3; X-linked dHMN3; X-linked distal hereditary motor neuronopathy
Parent terms: is a X-linked recessive disease; is a spinal muscular atrophy
